Gene set: positive regulation of signaling
Species: Homo sapiens
Database: Harmonizome dataset GO Biological Process Annotations 2025
Description: Any process that activates, maintains or increases the frequency, rate or extent of a signaling process. (Gene Ontology, GO_0023056)
Link: http://amigo.geneontology.org/amigo/term/GO:0023056
Set type: biological process
Association: gene-biological process associations from curated gene annotations
Measurement: association by literature curation

Genes (32):
- ADIPOQ (adiponectin, C1Q and collagen domain containing)
- ANXA2 (annexin A2)
- CD80 (CD80 molecule)
- CDKN2AIP (CDKN2A interacting protein)
- CLSTN1 (calsyntenin 1)
- CLSTN2 (calsyntenin 2)
- CLSTN3 (calsyntenin 3)
- ECE1 (endothelin converting enzyme 1)
- EDN1 (endothelin 1)
- EDN3 (endothelin 3)
- GATA3 (GATA binding protein 3)
- GPNMB (glycoprotein nmb)
- GRIK5 (glutamate ionotropic receptor kainate type subunit 5)
- HOMER1 (homer scaffold protein 1)
- ILK (integrin linked kinase)
- INPP5F (inositol polyphosphate-5-phosphatase F)
- KCTD13 (potassium channel tetramerization domain containing 13)
- LGI1 (leucine rich glioma inactivated 1)
- LLGL1 (LLGL scribble cell polarity complex component 1)
- NMU (neuromedin U)
- NSF (N-ethylmaleimide sensitive factor, vesicle fusing ATPase)
- POPDC1 (popeye domain cAMP effector 1)
- PTPN23 (protein tyrosine phosphatase non-receptor type 23)
- RAB29 (RAB29, member RAS oncogene family)
- RAMP3 (receptor activity modifying protein 3)
- SCRIB (scribble planar cell polarity protein)
- SNCA (synuclein alpha)
- SOX11 (SRY-box transcription factor 11)
- SYT1 (synaptotagmin 1)
- TNF (tumor necrosis factor)
- VAMP3 (vesicle associated membrane protein 3)
- WLS (Wnt ligand secretion mediator)
